Organism: Danio rerio
Source: Alliance of Genome Resources curated wild-type expression
Aspect: zebrafish anatomy

Genes expressed here (3):
- gad1b (glutamate decarboxylase 1b): (Adult, RNA in situ) PMID:19673006
- mir219.1: (Adult, RNA in situ) PMID:17711588
- pcdh19 (protocadherin 19): (Adult, RNA in situ) PMID:25612302

Structure: central pretectal nucleus
Diencephalic nucleus that is part of the central pretectum and is dorsal to the magnocellular superficial pretectal nucleus and the caudal pretectal nucleus. From Neuroanatomy of the Zebrafish Brain.
Identifier: ZFA:0000635
Synonyms: nucleus praetectalis centralis
Parent terms: is a diencephalic nucleus; part of central pretectum
